Transcription factor: ZNF316 (zinc finger protein 316)
Species: Homo sapiens
Database: ChEA3, GTEx co-expression library
Content: the 300 genes whose expression follows the factor's most closely across GTEx samples

Co-expressed genes (300):
TEPSIN ZNF335 PBX2 VMAC ZNF384 GMEB2 NDOR1 PHF12 CNOT3 ZNF687 NDST2 INTS15 CTC1 PRR14 CRTC2 KMT2D TYK2 POLM PCIF1 BICRA KDM4B SART1 RPL32P3 TOP3B AXIN1
VPS16 NXF1 AKAP17A RNF31 GGA3 SETDB1 E4F1 FCHSD1 ATG16L2 SRP9 APBA3 AP5Z1 KHNYN ZNF276 TMUB2 NFRKB POLG ARAP1 DIDO1 INE1 TRADD IKBKB CLCN7 SPSB3 RXRB
CCDC174 PRKD2 SLX1A LEMD2 CPNE1 XRCC3 XAB2 CLASRP PMS2P3 PCNX3 ZNF282 TRABD ASB16-AS1 CDK11A SRCAP SPNS1 BRPF1 RAD9A STAT6 KDM5C IRF3 CREBBP ATP13A1 MXD3 SKIC2
HIGD1A ZNF783 FKBP15 WRAP73 ACIN1 RGL2 NBEAL2 C2orf68 MAML1 BRD4 ZBTB17 SZT2 MSL1 TCIRG1 FAM193B PFDN4 C14orf93 RUFY1 YWHAE PI4KB ARHGEF1 ACTR6 MTMR3 YJU2B ZNF319
SYK SLC9A8 SEMA3F-AS1 MPPE1 DCTN6 OCIAD1 GMIP TMEM126B ALG12 TSN ZSCAN25 ZNF865 MHENCR RNF44 SIPA1 CHFR POLR2K SCOC PARP8 ZFAND2B SLC30A9 CDC42SE1 CCDC22 RBM23 MAU2
PNKP U2AF1L4 ANKHD1 ERICH1 RAB6A C6orf47 LAT DEF6 PSD4 CSNK1D UNC93B1 IRAK4 ARL2BP CLK2 ZNF414 CHKB ARHGAP30 TMA7 BMF FHIP2B SLC12A9 DPP9-AS1 AP5B1 OGFOD2 USP21
DHX38 MBD6 KAT5 VASP TBC1D10C OTUD6B-AS1 MROH1 RCN2 TUBGCP2 UNC13D MED12 MAP2K7 DDX39B MAEA ZNF467 ZNF862 ATXN10 SP2 PDZD11 HSPBAP1 RAB2A HDDC2 ZSWIM8 CHERP ARHGAP45
EMC2 DHX16 CLK3 TAFAZZIN ZBTB40 RNF166 GTF2H5 UBR2 WDR55 STX10 FAM117A POM121 INPPL1 MRFAP1 SRRM2 MED22 GTF3C2 TRMO BRWD3 LDB1 USP20 NLRC5 DNMT3A FUNDC1 TMEM259
GON4L GET1 ZNF707 RNF135 GRK2 CHMP5 ANKRD49 ARHGAP9 USP19 PRKCD AKAP8 ZNF317 ARHGAP25 SAP25 INO80B FGD3 PIK3CD STAT5B GPR132 LTO1 TRAPPC14 USF1 HSD17B12 KIFAP3 RIPK3
MDM4 ZNF883 LPAR2 MED15 CHST15 RHOF SUMO1 CTDP1 FAM13A-AS1 ZNF263 CCDC9 ZNF740 TMEM80 UBE2V2 OGFR ZNF589 NFYC ZNF266 ZBTB22 CMC2 ACAP1 EID1 PTPN23 LINS1 ZNF394
ANKZF1 DDX23 AGO4 ZBTB48 SHKBP1 MOCS2 ZFYVE26 MRI1 LTB GRK6 THAP10 FHIP1B TMEM14A CXorf38 EXOC3 DENND1C ALDH16A1 ZDHHC18 PSTPIP1 MAP3K3 RIN3 CTDSP1 MED16 BAZ2A PSMB8-AS1
CD37 N4BP1 KIFBP CYBA SUPT6H SCAMP1 NADK NSUN5 BUD13 VAV1 ZSWIM8-AS1 LINC00528 PTPN6 SKP1 ZNF142 TSEN34 PSMD10 RPS6KA1 LY6G5B RASAL3 JAK3 CPSF7 BANP ITGB2-AS1 AASDHPPT
